Relations of Homo sapiens MSH5 in curated interaction databases, through Pathway Commons

MSH5 interacts with ABL1 (IntAct/BioGRID) [PMID 16397227, 19442657, 22401567]; APEX1 (BioGRID) [PMID 28986522]; BORA (BioGRID) [PMID 33961781]; CANT1 (BioGRID) [PMID 33961781]; DNM2 (IntAct) [PMID 32814053]; EDEM1 (BioGRID) [PMID 33961781]; FANCA (BioGRID) [PMID 28215707]; GDAP1 (IntAct) [PMID 32814053]; GET1 (BioGRID) [PMID 33961781]; GLG1 (BioGRID) [PMID 33961781]; GPS2 (BioGRID/HPRD) [PMID 16122992]; GRN (IntAct) [PMID 32814053]; HNRNPL (BioGRID) [PMID 28611215]; HTT (IntAct) [PMID 32814053]; LRRK2 (IntAct) [PMID 24725412]; MCU (BioGRID) [PMID 33961781]; MECP2 (IntAct) [PMID 32814053]; MLH1 (BioGRID) [PMID 32814904]; MLH3 (BioGRID) [PMID 32814904]; MSH4 (BIND/IntAct/BioGRID/HPRD) [PMID 9787078, 10029069, 12591739, 15304223, 15489243, 16122992 and 3 more]; MT-ND1 (BioGRID) [PMID 33961781]; PDE5A (BioGRID) [PMID 33961781]; PEX1 (IntAct) [PMID 32814053]; PLD6 (BioGRID) [PMID 33961781]; SGTB (IntAct/BioGRID) [PMID 26496610].
MSH5 interacts with SLFN11 (BioGRID) [PMID 33536335]; SMN1 (IntAct) [PMID 32814053]; SMN2 (IntAct) [PMID 32814053]; SPG7 (BioGRID) [PMID 33961781]; TOR1A (IntAct) [PMID 32814053]; TPRKB (BioGRID) [PMID 33961781]; TRIM54 (BioGRID) [PMID 31391242]; WFS1 (IntAct) [PMID 32814053]; XPO1 (BioGRID) [PMID 26673895]; XRCC5 (IntAct/BioGRID) [PMID 26496610].
MSH5 is in a complex with GPS2 (CORUM) [PMID 16122992]; MSH4 (CORUM) [PMID 16122992].